Organism: Homo sapiens
Source: Harmonizome dataset DISEASES Text-mining Gene-Disease Association Evidence Scores
Set type: disease
Association: gene-disease associations from automated text-mining of biomedical literature
Measurement: association by text-mining

Genes (139):
CYB5R3 SPIRE1 PRNT DTYMK VCP FBXL15 METTL13 CAPRIN1 CD4 KLHL2 PRODH DAPP1 GPR158 DPT ABO UNG CLMP CCR5 MKX XRN1 ANKLE2 RLIM GUK1 IL18R1 GOLGA3
ANK1 LIG3 TCF7L1 MIPEP IRF7 PLCB3 DPF2 GLB1 IRAK2 ERVW-1 LIG1 PRKCQ HLA-A WDFY2 PMF1 KLRC3 IFNAR1 GZMA SHMT1 TLR3 KIF6 HLA-B UBE2D2 IL10RB LIG4
UBE2N CPSF4 G3BP1 DCSTAMP WAPL CSMD1 IL12RB2 PRF1 HLA-C APOLD1 IL2RB VGF MOGS HOPX CD14 TLR10 RGMB THEM5 DEDD LNPEP RAG1 IFNAR2 CD1D EGR3 TLR9
IRF1 IFNL1 IL18BP HESX1 CTSL S100A11 CCL20 PCDH15 CUL3 ACSL1 CAMP EIF4G1 ACOT7 RBMS1 MAVS TNF GRHL1 MX2 TNFSF8 CUL1 CCL3 MX1 NR4A2 BDKRB1 CCL4L2
CCL4L1 GREM2 KLRC1 LARGE1 DMBT1 DEFB4A CD27 CDR2 TLR6 CXCL9 WARS1 CPN1 PORCN MLANA VAV1 FKBP4 DDX19B TLR8 RXRA CDR1 IL2 RELB RASA1 MYD88 UBE2S
CD46 IFNGR1 GGT2P GZMB VIL1 CYP21A2 CD55 CD74 WAS PFN4 EIF2S1 EXTL3 CR1 TLR4

Gene list: smallpox
A viral infectious disease that results_in infection located_in skin, has_material_basis_in Variola virus, which is transmitted_by droplets from oral, nasal or pharyngeal mucosa, transmitted_by contact with the body fluids, or transmitted_by fomites. The infection results_in_formation_of lesions, first on the face, hands and forearms and later on the trunk. (Human Disease Ontology, DOID_8736)
